Organism: Homo sapiens
Source: Harmonizome dataset HuGE Navigator Gene-Phenotype Associations
Set type: phenotype
Association: gene-phenotype associations by automated GWAS curation
Measurement: genetic association by text-mining

Genes (8):
ABCC6, ACE, GATA4, MTHFR, MTR, NODAL, TBX1, VEGFA

Gene set: Cardiovascular Abnormalities
